Set: hpv
Species: Homo sapiens
Database: Harmonizome dataset GeneRIF Biological Term Annotations
Description: A viral infectious disease that has_material_basis_in human papillomaviruses, which establish productive infections only in the stratified epithelium of the skin or mucous membranes. These viruses cause warts and sometimes tumors. They are transmitted_by sexual contact. (Experimental Factor Ontology, EFO_0001668)
Set type: biological term
Association: gene-biological term associations from literature-supported statements describing functions of genes
Measurement: association by literature curation

Genes (154):
RPS19, IL6, IL10, HDAC1, HLA-DRB1, IVL, PPARG, ERBB2, DLG3, BUB1B, RB1, CLDN7, PSMD9, TLR9, NOTCH1, CTSB, PDCD1, FOS, RHOG, STAT5A, ACTL6A, PCBP1, GSTT1, CD44, MAGI1,
HIF1A, ITGA6, SIRT1, MMP9, KRAS, MMP2, TERT, FBLN1, MARVELD2, MIR34A, TP63, IFNG, IFNK, IGF1, RXRA, ARHGEF26, SRC, BRD4, MCM2, DLG1, CXCR1, EIF4E, TGFB2, LCN2, FGFR2,
NOTCH3, FHIT, FYN, HLA-B, HLA-DQB1, DCAF6, INSR, HMGA1, CXCL12, KAT2B, KRT14, LAMA5, TADA3, STAT3, CCND1, NCOA1, RBL2, E2F5, BRCA2, TGM2, PRDX3, MIR125A, SCRIB, TOP2A, FANCD2,
CHEK2, STAT5B, CD93, YES1, ATAD3A, NR3C1, CASP8, ITGB4, KRT1, MMP14, TNFRSF1B, IFI16, IL12B, JAG1, HTRA1, PTPN6, CCNA1, ATM, MKI67, CDKN2A, BCL2, MAGI3, CAV1, JUN, CD274,
HNRNPH1, SFN, CASP3, BIRC5, HIPK2, AGER, APOBEC3B, KRT4, MDM2, MBL2, RAC1, DEFA5, SIPA1L1, CEBPB, DNMT3B, SERPINB4, TP73, HLA-C, CYP1B1, ANXA1, EGFR, HDAC2, GPC1, UBE3A, MCL1,
GSTM1, FADD, SOCS1, KRT16, YWHAZ, PTGS2, FOXP3, DNM2, NUCLEOLIN, RASSF1, TAP1, TNF, KAT5, HRAS, KRT10, IGF1R, PML, CXCL8, CCR2, HLA-G, ID1, KDM5C, DAPK1, TP53, PPARA,
SMG1, PTPN11, SDC2, CCNE1
